GO term: specification of proximal tubule identity
Species: Xenopus tropicalis
Database: Gene Ontology annotations
Description: The process in which the proximal tubule of the kidney nephron acquires its identity.
Identifier: GO:0072082
Parent terms: is a specification of nephron tubule identity; part of proximal tubule morphogenesis
Aspect: biological process
Evidence codes: ISS sequence or structural similarity

Genes annotated directly (1):
- hey1 (hes related family bHLH transcription factor with YRPW motif 1): acts upstream of or within, ISS
